Organism: Gallus gallus
Source: Gene Ontology annotations
Aspect: biological process
Evidence codes: IBA biological aspect of ancestor; IEA electronic annotation; IMP mutant phenotype

Genes annotated directly (5):
- BMP4 (bone morphogenetic protein 4): involved in, IMP PMID:15353803
- DSCAML1 (DS cell adhesion molecule like 1): involved in, IEA
- PDGFRA (platelet-derived growth factor receptor, alpha polypeptide): involved in, IMP PMID:18192285
- SOX11 (SRY-box 11): involved in, IEA
- WDR60 (WD repeat domain 60): involved in, IEA

Genes annotated directly: involved in, IBA (11):
HOXB3, HOXA9, HOXB9, HOXB4, ALX1, HOXD4, HOXC9, HOXD3, HOXA3, HOXA4, HOXD9

Further genes annotated to more specific terms (15):
MTHFD1L, LHX1, FGFR2, CTNNB1, HOXA1, HOXC11, HOXA11, IRX5, TWIST1, WNT11, NIPBLZ, NIPBL, HOXD11, OSR1, NOG

GO term: embryonic skeletal system morphogenesis
The process in which the anatomical structures of the skeleton are generated and organized during the embryonic phase.
Identifier: GO:0048704
Synonyms: embryonic skeletal morphogenesis
Parent terms: is a embryonic organ morphogenesis; is a skeletal system morphogenesis; part of embryonic skeletal system development
Child terms with annotated genes: embryonic cranial skeleton morphogenesis (10); embryonic skeletal joint morphogenesis (6)
